Cell type: CD8 T cells, Brain
Species: Mus musculus
Database: singleCellBase
Papers: Human Primordial Germ Cells Are Specified from Lineage-Primed Progenitors
Tissue: Brain

Markers, PMID 33113353 (4):
Havcr2, Lag3, Pdcd1, Prf1
